Organism: Homo sapiens
Source: ChEA3 tissue library, urinary
Content: genes co-expressed with the factor in samples of this tissue

Co-expressed genes (300):
ZNF180, ANKRD61, MLKL, HUS1, PHB1P9, RP11-325E14.5, TUBB1, LHFPL2, NPAT, HNRNPA1P49, STYX, UTP25, RP11-526D8.11, TAS2R18P, PIGA, RP11-290L1.4, SGTB, AGFG1, CTD-2010I16.1, OTUD4, EBAG9P1, RP2, SEC24A, SAMD8, ARHGAP21,
RP11-82O19.2, HIVEP2, CTC-287O8.1, ECD, GS1-115G20.2, R3HCC1L, RPL7P25, ZNF207, DGKE, AP4E1, RAB22A, MTRF1, ZBTB6, HIVEP1, SLC7A6OS, NAA25, TPRKBP2, DPRXP3, RP11-589M4.4, PLET1, TCP11L2, ABCA1, RP11-75A9.3, RPL31P52, AK3P5,
ERI1, QRSL1P3, ZNF234, SLC30A6, DDX18, IBTK, FBXO30, REEP3, CXorf38, MTND5P2, TMEM41B, UTP15, FKBP14, RPL7P32, ATG12, LRRC8C, NR5A2, MAMLD1, RPL29P14, AC010240.2, ZNF230, MAP4K5, SYNJ2, ARL13A, ENTPD7,
VSIG1, HELZ, PTTG1P1, NR2C1, SERINC3, ZNF567, EREG, RLIG1, NUP58, FBXO38, RPL12P11, SEPTIN7P1, KPNA4, RP1-179N16.3, GCNT7, IMPG1, RP11-173A8.2, CFAP161, AC008522.1, BNIP3P38, CTC-788C1.2, FAM180A, TBK1, SSXP10, ZNF430,
CTC-571O20.1, EOGT, CSTF1, RPS6KA3, ODCP, RP11-872D17.8, PPP1R15B, RPL13P4, TRAF6, CREB3L2, RP11-95J11.1, SEH1L, ETS1, PTGS2, RP11-367H5.8, RAPGEF6, TMCO6, CD55, MTND1P14, PPTC7, RP11-30L15.4, IRAK4, WDR36, CPSF2, PABPC1P3,
RP11-274J7.3, ZNF451, RPL31P7, UGGT1, CCL22, CYP2F2P, ELL2, TRDMT1, ZC3H12D, ERN1, FNIP1, TMOD3, CCNT1, CEMIP2, BRWD3, RP11-210N13.1, MTCO2P19, KICS2, MTRNR2L8, PANX1, TVP23B, SRFBP1, ZNF264, ERO1A, RP11-562A8.1,
RP3-468K18.6, UEVLD, GALNT4, CSGALNACT2, PTPRH, QTRT2, TBC1D20, CACYBPP1, NAA30, HYCC1, RP11-29B11.5, INHBA, PTRH2, RP11-382A20.1, ADAMTS4, ZNF415P1, KLHL28, CTD-2568A17.1, SEC24D, CLIP1, ARMC8, USP45, FHIP2A, ZNF461, LMBR1,
RGS17, PRPS1P2, KCNRG, IL10, RPL23AP55, RP11-383J24.2, RNF4, SENP1, MEDAG, GNPTAB, PTPN12, SSH2, NOCT, DICER1, VPS4B, TPM3P9, FICD, CCNB2P1, UBA6, RALGAPA1P1, UTP20, PGM3, C5orf22, ATP6V0A2, CSF3,
LYST, TOR1AIP1, SSH1, RP11-797J4.1, ZNF283, THAP2, RP11-793H13.12, CDCA4P1, SLC12A6, MPZL1, CACUL1, CRYZP1, ETF1P2, ACOT9, RP4-576H24.2, YES1, GTPBP10, PRKAA1, SMCR8, GIT2, TPT1P10, JMJD1C, ZC3H12C, TPSD1, SERTAD2,
ZNF225, RP11-635N19.2, CEP97, RIPK2, RP3-415N12.1, TMEM165, PTPRE, RAB33B, WDR44, SEC23IP, ZNF543, C6orf141, BAG5, FERRY3, KLF3P1, MPZL3, NKX3-1, DOCK9, ME2, RP1-128O3.5, MTRNR2L2, NIP7, RPL7P18, ERGIC2, ZNF217,
MMP19, SLC11A2, GPATCH2L, GNAI3, TUT7, MTND4P29, SLC43A3, CTD-2008O4.1, PHF5AP1, ITCH, CARS1, BNIP2, NIN, G3BP1, HNRNPA3P9, MAK, LDHAL6A, PEAK1, METTL22, FBXO34, STK4, LEAP2, YIPF6, THAP5, GEN1,
DUSP11, ZNF530, TMEM267, RP11-368P15.2, CEP76, PGM2L1, DDX18P1, RPS14P8, CNTF, RPL36AP41, TEFM, SLC25A32, KLF3, MARK3, MTMR7, USP32P2, VEZT, TMEM33, NCOA3, AQR, RP11-343C2.10, ZFAND4, FRYL, RP11-123C21.1, AC063976.7

Transcription factor: ZNF597 (zinc finger protein 597)
